genetic pathway variant
Caenorhabditis elegans, WormEnrichr library Phenotype GeneRIF Predicted zscore

Set type: genes predicted for the term from their co-expression with genes already linked to it

Genes (200):
adr-1, alg-2, aly-1, ani-1, apc-11, arrd-1, asd-1, attf-2, atz-1, bath-9, baz-2, bcl-7, bet-2, bir-1, bmk-1, bra-1, bra-2, brc-1, bud-31, C01G6.3, C02B10.4, C05D9.7, C06E1.1, C06E2.5, C07D10.5,
C08B11.9, C08F1.10, C08H9.16, C17E4.20, C35E7.5, C39B5.2, C40A11.2, C40A11.4, C41D11.9, C47D12.4, capg-1, cav-1, cdc-14, cdc-25.2, cdk-4, cdl-1, cdt-1, cec-4, cec-5, cec-8, ced-4, ced-9, ceh-86, chdp-1, cht-1,
citk-1, citk-2, cya-1, cyk-4, D1046.18, D2089.8, die-1, dpy-26, dpy-27, dscc-1, dsh-2, E02D9.1, EEED8.15, efl-1, egl-27, elof-1, emb-5, enri-1, erh-2, F13A7.14, F16B12.6, F33E2.5, F33H2.3, F36D3.1, F44F1.6,
F48F7.6, F52D10.2, F53G2.1, F54C4.4, F54D5.5, fbxb-88, fbxc-40, fbxc-51, fzy-1, gfl-1, ham-3, hcp-6, hel-1, hil-3, his-24, his-72, hlh-2, hmg-1.1, hmg-1.2, hmg-11, hrpa-1, htz-1, icp-1, inx-2, inx-3,
isw-1, jhdm-1, K12H6.6, kbp-2, kle-2, knl-1, knl-2, let-418, lido-9, lin-35, lin-37, lin-53, lin-54, lin-65, lnp-1, lsd-1, lsy-2, lsy-22, mcd-1, mcm-7, mdt-31, mes-4, mig-14, mis-12, mrg-1,
ndc-80, nrd-1, nrde-3, pabp-2, pbrm-1, pcmd-1, pcn-1, pen-2, phf-10, pig-1, pola-1, pot-1, pri-1, R09F10.3, R11G1.7, rbr-2, rfl-1, rnp-3, rpoa-12, rsp-2, rsp-6, sam-4, scc-1, scc-3, sdc-1,
set-1, set-10, set-2, set-21, sex-1, sftb-1, ska-1, skp-1, skr-16, skr-21, snfc-5, snr-3, spdl-1, ssup-72, sto-1, swan-1, swsn-1, swsn-2.2, swsn-4, swsn-6, swsn-7, swsn-9, T05H10.4, T05H4.11, T23C6.4,
T24B8.3, T26C12.3, tam-1, tebp-1, teg-4, tipn-1, top-1, top-2, tost-1, ubc-3, unc-37, unc-84, ung-1, xpo-1, Y39G8B.2, Y42H9AR.4, Y4C6B.1, Y69A2AR.28, Y77E11A.23, Y82E9BR.1, Y82E9BR.17, zen-4, ZK1053.4, ZK484.3, ztf-29
